enlarged stomach
Mus musculus, Mouse Genome Informatics, Mammalian Phenotype annotations of single-gene genotypes

increased size of the stomach

Identifier: MP:0003883
Synonyms: increased stomach size
Parent terms: is a abnormal stomach morphology
Child terms with annotated genes: gastric hypertrophy (2)

Genes whose perturbation gives this phenotype (26):
- Agpat2 (1-acylglycerol-3-phosphate O-acyltransferase 2): Agpat2<em1(IMPC)Ccpcz>/Agpat2<+>
- Agr2 (anterior gradient 2): Agr2<tm1.1Lex>/Agr2<tm1.1Lex> PMID:23209296
- Amelx (amelogenin, X-linked): Amelx<em1(IMPC)Ccpcz>/Y; Amelx<em1(IMPC)Ccpcz>/Amelx<em1(IMPC)Ccpcz>
- Ankrd48 (ankyrin repeat domain 48): Ankrd48<em1(IMPC)Tcp>/Ankrd48<em1(IMPC)Tcp>
- Atp4a (ATPase, H+/K+ exchanging, gastric, alpha polypeptide): Atp4a<m1Btlr>/Atp4a<m1Btlr> PMID:21976678
- Clec7a (C-type lectin domain family 7, member a): Clec7a<tm1Gdb>/Clec7a<tm1Gdb> PMID:17159984
- Fbxw20 (F-box and WD-40 domain protein 20): Fbxw20<em1(IMPC)Ccpcz>/Fbxw20<em1(IMPC)Ccpcz>
- Fgf20 (fibroblast growth factor 20): Fgf20<em1(IMPC)Ccpcz>/Fgf20<em1(IMPC)Ccpcz>
- Gpr39 (G protein-coupled receptor 39): Gpr39<tm1Lex>/Gpr39<tm1Lex> PMID:17030183
- Gucy1b1 (guanylate cyclase 1, soluble, beta 1): Gucy1b1<tm1.1Frb>/Gucy1b1<tm1.1Frb> PMID:17452643
- Hrh2 (histamine receptor H2): Hrh2<tm1Yfks>/Hrh2<tm1Yfks> PMID:12729842
- Il6st (interleukin 6 signal transducer): Il6st<tm1Ern>/Il6st<tm1Ern> PMID:12219085
- Katnal2 (katanin p60 subunit A-like 2): Katnal2<em1(IMPC)Tcp>/Katnal2<em1(IMPC)Tcp>
- Kcne2 (potassium voltage-gated channel, Isk-related subfamily, gene 2): Kcne2<tm1Gwab>/Kcne2<tm1Gwab> PMID:16754665; Kcne2<tm1Gwab>/Kcne2<tm1Gwab> PMID:21084694
- Kcnq1 (potassium voltage-gated channel, subfamily Q, member 1): Kcnq1<tm1Apf>/Kcnq1<tm1Apf> PMID:11120752
- Mcoln1 (mucolipin 1): Mcoln1<tm1Asoy>/Mcoln1<tm1Asoy> PMID:21111738
- Mmp2 (matrix metallopeptidase 2): Mmp2<em1(IMPC)Mbp>/Mmp2<em1(IMPC)Mbp>
- Nos1 (nitric oxide synthase 1, neuronal): Nos1<tm1Plh>/Nos1<tm1Plh> PMID:7505721; Nos1<tm2Plh>/Nos1<tm2Plh> PMID:12072412; Nos1<tm1Plh>/Nos1<tm1Plh> PMID:10982771
- Pdcd6ip (programmed cell death 6 interacting protein): Pdcd6ip<em1(IMPC)Mbp>/Pdcd6ip<em1(IMPC)Mbp>
- Rnase13 (ribonuclease, RNase A family, 13 (non-active)): Rnase13<em1(IMPC)Mbp>/Rnase13<em1(IMPC)Mbp>
- Spred2 (sprouty-related EVH1 domain containing 2): Spred2<em1(IMPC)Mbp>/Spred2<em1(IMPC)Mbp>
- Sst (somatostatin): Sst<tm1Ute>/Sst<tm1Ute> PMID:15735748
- Stk11 (serine/threonine kinase 11): Stk11<tm1.1Mlfr>/Stk11<+> PMID:16357136
- Tmem8b (transmembrane protein 8B): Tmem8b<em1(IMPC)Tcp>/Tmem8b<em1(IMPC)Tcp>
- Tspan32 (tetraspanin 32): Tspan32<em1(IMPC)Mbp>/Tspan32<em1(IMPC)Mbp>
- Xaf1 (XIAP associated factor 1): Xaf1<em1(IMPC)Mbp>/Xaf1<em1(IMPC)Mbp>

Further genes annotated to more specific terms (1):
- Irag1 (inositol 1,4,5-triphosphate receptor associated 1)
